# PMC10309559__F2

Organism: Homo sapiens
Source: Harmonizome dataset PFOCR Pathway Figure Associations 2024
Set type: pathway
Association: protein-pathway associations extracted from figures in published literature
Measurement: association by literature curation

IFNB expression: focusing on the role of its promoter and transcription regulators (Pathway Figure Optical Character Recognition, )

Genes (8):
- CGAS (cyclic GMP-AMP synthase)
- MAVS (mitochondrial antiviral signaling protein)
- MKKS (MKKS centrosomal shuttling protein)
- MYD88 (MYD88 innate immune signal transduction adaptor)
- STAT1 (signal transducer and activator of transcription 1)
- STAT2 (signal transducer and activator of transcription 2)
- TBK1 (TANK binding kinase 1)
- TRAF6 (TNF receptor associated factor 6)

Study: PMC10309559
Link: https://pfocr.wikipathways.org/figures/PMC10309559__F2.html
